Organism: Sus scrofa
Source: Gene Ontology annotations
Aspect: molecular function
Evidence codes: IBA biological aspect of ancestor; IEA electronic annotation

Genes annotated directly (4):
- TMX2 (thioredoxin related transmembrane protein 2): enables, IBA; IEA
- DNAJC10 (DnaJ heat shock protein family (Hsp40) member C10): enables, IEA
- TMX1 (thioredoxin related transmembrane protein 1): enables, IBA; IEA
- TXNL1 (thioredoxin like 1): enables, IEA

Further genes annotated to more specific terms (42):
- A0A287ANJ1
- A0A287BCA6
- A0A4X1TW40
- A0A4X1UN71
- A0A4X1VQL6
- A0A5G2RBR6
- A0A8W4F648
- A0A8W4FJQ9
- CCS (copper chaperone for superoxide dismutase)
- CHCHD4 (coiled-coil-helix-coiled-coil-helix domain containing 4)
- CLIC1 (chloride intracellular channel 1)
- CLIC3 (chloride intracellular channel 3)
- COA6 (cytochrome c oxidase assembly factor 6)
- COA7 (cytochrome c oxidase assembly factor 7)
- ERO1A
- ERO1B
- GFER (growth factor, augmenter of liver regeneration)
- GLRX (glutaredoxin)
- GSR (glutathione-disulfide reductase)
- GSTO1 (glutathione S-transferase omega 1)
- GSTO2 (glutathione S-transferase omega 2)
- NXN (nucleoredoxin)
- P4HB (prolyl 4-hydroxylase subunit beta)
- PDIA3
- PDIA4
- PDIA5
- PGK1 (phosphoglycerate kinase 1)
- QSOX1 (quiescin sulfhydryl oxidase 1)
- QSOX2 (quiescin sulfhydryl oxidase 2)
- SCO2 (synthesis of cytochrome C oxidase 2)
- SELENOT (selenoprotein T)
- TMX3 (thioredoxin related transmembrane protein 3)
- TXN (thioredoxin)
- TXN2 (thioredoxin 2)
- TXNDC12 (thioredoxin domain containing 12)
- TXNDC17 (thioredoxin domain containing 17)
- TXNDC2 (thioredoxin domain containing 2)
- TXNDC5 (thioredoxin domain containing 5)
- TXNDC8 (thioredoxin domain containing 8)
- TXNRD1 (thioredoxin reductase 1)
- TXNRD2 (thioredoxin reductase 2)
- TXNRD3 (thioredoxin reductase 3)

GO term: disulfide oxidoreductase activity
Catalysis of the reaction: substrate with reduced sulfide groups = substrate with oxidized disulfide bonds.
Identifier: GO:0015036
Synonyms: disulphide oxidoreductase activity
Parent terms: is a oxidoreductase activity, acting on a sulfur group of donors
Child terms with annotated genes: protein-disulfide reductase activity (35); glutathione disulfide oxidoreductase activity (12); thiol oxidase activity (6)
